Organism: Homo sapiens
Source: Harmonizome dataset GeneRIF Biological Term Annotations
Set type: biological term
Association: gene-biological term associations from literature-supported statements describing functions of genes
Measurement: association by literature curation

Genes (328):
TP53BP1, HTRA1, CLDN4, NFKB1, FN1, PGRMC1, RASSF1, ATM, BRCA1, CFLAR, MGMT, MCL1, POLH, UBR5, TERT, POSTN, AIFM1, ABCB4, MIR33A, CDKN2A, TOP2A, NFYA, ALDH1A3, MIR489, TLN1,
PRDX2, F3, POU2F1, SMARCA2, PER1, ATP11B, MIR221, PURA, GCLM, FAM168A, CLDN1, VEGFA, MVP, BIRC7, KCNN4, MSH5, ATP7B, TERC, UCP2, ATAD3A, PER3, DNMT1, MT1X, P2RY12, ABCG2,
FOXM1, SOX2, ATOX1, EZH2, TWIST1, MIR1271, CAV1, ATG14, CASP9, PTAFR, MMP19, STAT1, BSG, ALDH1A2, IGFBP3, TXNL1, BCAR1, CLCN3, ERCC1, ANXA1, ARID1A, BIRC5, CASP8, AKT2, XPA,
OGG1, CDKN1A, ABCC1, PMS2, WWOX, SULF2, LONP1, ERCC5, AGTR1, AKR1C2, VEGFC, APAF1, TEK, SMARCA4, ABCC4, F2, SIRT1, SFN, BIRC3, SOD1, YAP1, TLR4, CENPF, BAX, RICTOR,
LUC7L3, CFL1, MAP2K6, TRO, CDA, BIRC2, MIR16-1, CD44, MIR141, MLH1, BCL2L12, CLPTM1L, MIR155, GSK3B, KLK3, NOL3, POLB, CACUL1, FBXW7, MAPK8, TNFSF10, ATG5, CITED2, CARD8, AMD1,
IKBKE, HSPB1, PIK3CG, MIR302B, GABARAP, C1QBP, ARID1B, TP53, CLOCK, LRIG1, ERCC2, MIR34A, RBM5, TPMT, RAD51, MIR29A, SLC47A1, PRDX3, UGT1A1, ATP7A, SAT1, KLF4, HSPD1, MIR383, STX6,
MYC, SNAI1, PRDX6, ADAM17, MIR302A, ADIRF, AURKAIP1, RRM1, XRCC1, HSPA5, BCL2L11, CASP3, MT3, BBC3, FGFR4, KL, SERPINB5, SLC31A1, MAD2L2, EGFR, CDC34, TEP1, SLC22A2, ABL1, PKM,
MAPK1, PTEN, AKT3, XPC, MIR101-1, ABCB1, IGF1R, HSP90AA1, SLC2A1, RACK1, XRCC3, AXL, PRKCD, DDB2, H2AX, MDM2, ABCC2, UBE4B, CLDN3, TGM2, SMG1, YBX1, DKC1, MAPK14, DLG3,
PTK2B, NPRL2, MIEN1, MAPT, MTDH, DIABLO, DUSP1, GSTP1, MIR503, MIR152, PAX2, BAG1, CTPS2, TLK1, STAT3, TLR2, B4GALT2, STK17A, ASNS, BAK1, GLI1, DDX1, MIR214, MIR21, MAPK9,
MIR130A, COMT, HAT1, TLX3, PARP1, ARHGDIB, CDKN1B, BRAF, TP63, HECA, NANOG, EXO1, CCNB1, CTNNB1, IL6, KEAP1, MAP2K3, HSPA9, XIAP, TNFRSF10B, AREG, PMAIP1, PTGS2, BCL2, MGST1,
TBX2, GFOD3P, AKT1, ATF5, KRAS, TXN, SLC31A2, PDCD4, HUS1, SLC22A3, TIMP2, MIR98, REV1, VAMP4, POU5F1, S100A9, PEBP4, TOP2B, GPX3, RPS6KA3, ATF4, APEX1, SPA17, ERBB2, BIRC6,
MAP2K1, ATF3, PLCG1, TNFRSF10A, BCL2L2, TMEM205, MAPK3, CCND1, ZNF143, TLR6, RRM2, NKX2-1, AIF1, TP73, CIP2A, PDGFRB, PPARGC1B, PLK1, BCL2L1, SOX1, GSTM1, KAT5, SMPD1, MIR101-2, PRDX1,
CDC25A, ATR, SRC, NUMB, GSTT1, HGF, CHEK2, MIR182, DNA2, NFE2L2, PIK3CA, MIR205, SP1, BDNF, SRSF2, MIR185, BRCA2, NKX2-8, KRT8, REV3L, MIR885, HOTAIR, COPS5, BMI1, ORC6,
CDK2, CUL4A, HIF1A

Set: cisplatin
A diamminedichloroplatinum compound in which the two ammine ligands and two chloro ligands are oriented in a cis planar configuration around the central platinum ion. An anticancer drug that interacts with, and forms cross-links between, DNA and proteins, it is used as a neoplasm inhibitor to treat solid tumours, primarily of the testis and ovary. (Chemical Entities of Biological Interest Ontology, CHEBI_27899)
